Set: KEGG_O_GLYCAN_BIOSYNTHESIS
Species: Homo sapiens
Database: MSigDB 2026.2.Hs, KEGG legacy pathways
Description: O-Glycan biosynthesis. O-glycans are a class of glycans that modify serine or threonine residues of proteins. Biosynthesis of O-glycans starts from the transfer of N-acetylgalactosamine (GalNAc) to serine or threonine. The first GalNAc may be extended with sugars including galactose, N-acetylglucosamine, fucose, or sialic acid, but not mannose, glucose, or xylose. Depending on the sugars added, there are four common O-glycan core structures, cores 1 through 4, and an additional four, cores 5 though 8. Mucins are highly O-glycosylated glycoproteins ubiquitous in mucous secretions on cell surfaces and in body fluids. Mucin O-glycans can be branched, and many sugars or groups of sugars are antigenic. Important modifications of mucin O-glycans include O-acetylation of sialic acid and O-sulfation of galactose and N-acetylglucosamine.
Exact source: hsa00512

Members (30):
- B3GNT6 (UDP-GlcNAc:betaGal beta-1,3-N-acetylglucosaminyltransferase 6)
- B4GALT5 (beta-1,4-galactosyltransferase 5)
- C1GALT1 (core 1 synthase, glycoprotein-N-acetylgalactosamine 3-beta-galactosyltransferase 1)
- C1GALT1C1 (C1GALT1 specific chaperone 1)
- GALNT1 (polypeptide N-acetylgalactosaminyltransferase 1)
- GALNT10 (polypeptide N-acetylgalactosaminyltransferase 10)
- GALNT11 (polypeptide N-acetylgalactosaminyltransferase 11)
- GALNT12 (polypeptide N-acetylgalactosaminyltransferase 12)
- GALNT13 (polypeptide N-acetylgalactosaminyltransferase 13)
- GALNT14 (polypeptide N-acetylgalactosaminyltransferase 14)
- GALNT15 (polypeptide N-acetylgalactosaminyltransferase 15)
- GALNT16 (polypeptide N-acetylgalactosaminyltransferase 16)
- GALNT17 (polypeptide N-acetylgalactosaminyltransferase 17)
- GALNT18 (polypeptide N-acetylgalactosaminyltransferase 18)
- GALNT2 (polypeptide N-acetylgalactosaminyltransferase 2)
- GALNT3 (polypeptide N-acetylgalactosaminyltransferase 3)
- GALNT4 (polypeptide N-acetylgalactosaminyltransferase 4)
- GALNT5 (polypeptide N-acetylgalactosaminyltransferase 5)
- GALNT6 (polypeptide N-acetylgalactosaminyltransferase 6)
- GALNT7 (polypeptide N-acetylgalactosaminyltransferase 7)
- GALNT8 (polypeptide N-acetylgalactosaminyltransferase 8)
- GALNT9 (polypeptide N-acetylgalactosaminyltransferase 9)
- GALNTL5 (polypeptide N-acetylgalactosaminyltransferase like 5)
- GALNTL6 (polypeptide N-acetylgalactosaminyltransferase like 6)
- GCNT1 (glucosaminyl (N-acetyl) transferase 1)
- GCNT3 (glucosaminyl (N-acetyl) transferase 3, mucin type)
- GCNT4 (glucosaminyl (N-acetyl) transferase 4)
- ST3GAL1 (ST3 beta-galactoside alpha-2,3-sialyltransferase 1)
- ST3GAL2 (ST3 beta-galactoside alpha-2,3-sialyltransferase 2)
- ST6GALNAC1 (ST6 N-acetylgalactosaminide alpha-2,6-sialyltransferase 1)
